histone arginine deiminase activity
Macaca mulatta, Gene Ontology annotations

Catalysis of the reaction: H2O + histone 3 L-arginyl = histone 3 L-citrullyl + NH4+, resulting in histone citrullination.

Identifier: GO:0140794
Synonyms: histone-arginine deiminase activity
Parent terms: is a protein-arginine deiminase activity; is a histone modifying activity
Child terms with annotated genes: histone H3 arginine deiminase activity (2)
Aspect: molecular function
Evidence codes: IBA biological aspect of ancestor; IEA electronic annotation

Genes annotated directly (2):
- PADI2 (peptidyl arginine deiminase 2): enables, IBA
- PADI4 (peptidyl arginine deiminase 4): enables, IBA; IEA
